L-2-aminoadipate:2-oxoglutarate transaminase activity
Canis lupus familiaris, Gene Ontology annotations

Catalysis of the reaction: L-2-aminoadipate + 2-oxoglutarate = 2-oxoadipate + L-glutamate.

Identifier: GO:0047536
Synonyms: 2-aminoadipate aminotransferase activity; 2-aminoadipate transaminase activity
Parent terms: is a transaminase activity
Aspect: molecular function
Evidence codes: IEA electronic annotation

Genes annotated directly (1):
- AADAT (aminoadipate aminotransferase): enables, IEA
